# abnormal brain vasculature morphology

Organism: Mus musculus
Source: Mouse Genome Informatics, Mammalian Phenotype annotations of single-gene genotypes

any structural anomaly of the blood vessel network of the brain

Genes whose perturbation gives this phenotype (41):
- Adam17 (a disintegrin and metallopeptidase domain 17): Adam17<tm1Imx>/Adam17<tm1Imx> PMID:20976179
- Adgra2 (adhesion G protein-coupled receptor A2): Adgra2<tm1.1Vlcg>/Adgra2<tm1.1Vlcg> PMID:21282641; Adgra2<tm1.2Bstc>/Adgra2<tm1.2Bstc> PMID:21421844
- Aggf1 (angiogenic factor with G patch and FHA domains 1): Aggf1<Gt(PT036)Byg>/Aggf1<+> PMID:27522498
- Amot (angiomotin): Amot<tm1Bhr>/Amot<tm1Bhr> PMID:17699752; Amot<tm1Bhr>/Y PMID:17699752
- anx (anorexia): anx/anx PMID:6595305; anx/anx
- Arap3 (ArfGAP with RhoGAP domain, ankyrin repeat and PH domain 3): Arap3<tm1.2Sve>/Arap3<tm1.2Sve> PMID:20978237; Arap3<tm1.2Sve>/Arap3<+> PMID:20978237; Arap3<tm2.1Sve>/Arap3<tm2.1Sve> PMID:20978237
- Arid1b (AT-rich interaction domain 1B): Arid1b<em1Iha>/Arid1b<+> PMID:28867767
- B9d2 (B9 protein domain 2): B9d2<tm1a(EUCOMM)Wtsi>/B9d2<tm1a(EUCOMM)Wtsi>
- Cav1 (caveolin 1, caveolae protein): Cav1<tm1Mls>/Cav1<tm1Mls> PMID:21203469
- Cc2d1a (coiled-coil and C2 domain containing 1A): Cc2d1a<tm1Bisu>/Cc2d1a<tm1Bisu> PMID:22375002
- Ccdc134 (coiled-coil domain containing 134): Ccdc134<tm1.2Jhua>/Ccdc134<tm1.2Jhua> PMID:29115376
- Ccm2 (cerebral cavernous malformation 2): Ccm2<Gt(RRG051)Byg>/Ccm2<+> PMID:16465592
- Clec1b (C-type lectin domain family 1, member b): Clec1b<tm1Lex>/Clec1b<tm1Lex> PMID:20562862; Clec1b<tm1.2Arte>/Clec1b<tm1.2Arte> PMID:22186994
- En1 (engrailed 1): En1<tm1(PDGFB)Nist>/En1<+> PMID:15207855
- Fbxw7 (F-box and WD-40 domain protein 7): Fbxw7<tm1Kin>/Fbxw7<tm1Kin> PMID:14672936
- Flnb (filamin, beta): Flnb<Gt(BGB085)Byg>/Flnb<Gt(BGB085)Byg> PMID:17360453
- Flvcr2 (feline leukemia virus subgroup C cellular receptor 2): Flvcr2<tm1.2Tda>/Flvcr2<tm1.2Tda> PMID:32369453
- Fzd4 (frizzled class receptor 4): Fzd4<tm1Nat>/Fzd4<tm1Nat> PMID:19837032
- Itgb8 (integrin beta 8): Itgb8<tm1Lfr>/Itgb8<tm1Lfr> PMID:18343643
- Kidins220 (kinase D-interacting substrate 220): Kidins220<tm1.2Fces>/Kidins220<tm1.2Fces> PMID:22048155
- Lif (leukemia inhibitory factor): Lif<tm1Stw>/Lif<tm1Stw> PMID:18521186
- Llgl1 (LLGL1 scribble cell polarity complex component): Llgl1<tm1.1Vv>/Llgl1<tm1.1Vv> PMID:15037549
- Mmp25 (matrix metallopeptidase 25): Mmp25<Gt(IST14198E10)Tigm>/Mmp25<Gt(IST14198E10)Tigm> PMID:38570687
- Myh9 (myosin, heavy polypeptide 9, non-muscle): Myh9<tm2(GFP/MYH10)Rsad>/Myh9<tm2(GFP/MYH10)Rsad> PMID:20679233
- Ndp (Norrie disease (pseudoglioma) (human)): Ndp<tm2Nat>/Ndp<+> PMID:19837032
- Ndufs4 (NADH:ubiquinone oxidoreductase core subunit S4): Ndufs4<tm1.1Rpa>/Ndufs4<tm1.1Rpa> PMID:20534480
- Nrp1 (neuropilin 1): Nrp1<tm1.1Izac>/Nrp1<tm1.1Izac> PMID:24401374
- Otulin (OTU deubiquitinase with linear linkage specificity): Otulin<m3Sapc>/Otulin<m3Sapc> PMID:23708998
- Pik3ca (phosphatidylinositol-4,5-bisphosphate 3-kinase catalytic subunit alpha): Pik3ca<tm1Nbm>/Pik3ca<tm1Nbm> PMID:15687236
- Pkd1 (polycystin 1, transient receptor potential channel interacting): Pkd1<tm2.2Bol>/Pkd1<tm2.2Bol> PMID:19774080; Pkd1<tm3.2Bol>/Pkd1<tm3.2Bol> PMID:19774080
- Pros1 (protein S (alpha)): Pros1<tm1.2Grl>/Pros1<tm1.2Grl> PMID:19729839
- Psen1 (presenilin 1): Psen1<tm1Bdes>/Psen1<tm1Bdes> PMID:10421573; Psen1<tm1Hko>/Psen1<tm1Hko> PMID:12834865
- Pten (phosphatase and tensin homolog): Pten<tm1.1Hwu>/Pten<+> PMID:16818619
- Pthlh (parathyroid hormone-like peptide): Pthlh<tm1a(KOMP)Wtsi>/Pthlh<tm1a(KOMP)Wtsi>
- Rapgef1 (Rap guanine nucleotide exchange factor (GEF) 1): Rapgef1<Gt(pGT1.8geo)5Pgr>/Rapgef1<Gt(pGT1.8geo)5Pgr> PMID:12466202
- Rpgrip1l (Rpgrip1-like): Rpgrip1l<tm1a(EUCOMM)Wtsi>/Rpgrip1l<tm1a(EUCOMM)Wtsi>
- Rsph9 (radial spoke head 9 homolog (Chlamydomonas)): Rsph9<em1Jwji>/Rsph9<em1Jwji> PMID:32709945
- Syk (spleen tyrosine kinase): Syk<tm1Tyb>/Syk<tm1Tyb> PMID:22186994
- Tnfrsf21 (tumor necrosis factor receptor superfamily, member 21): Tnfrsf21<tm1Vmd>/Tnfrsf21<tm1Vmd> PMID:22340501
- Vegfa (vascular endothelial growth factor A): Vegfa<tm2.1Nagy>/Vegfa<+> PMID:14550787
- Wnk1 (WNK lysine deficient protein kinase 1): Wnk1<Gt(OST38262)Lex>/Wnk1<Gt(OST38262)Lex> PMID:19644017

Further genes annotated to more specific terms (40):
Crim1 Chst11 b2b3121Clo Gas2l2 Cmip 1700067K01Rik Psph Tulp4 Nsun2 H13 Smg9 Prrc2b Ltap1 Pth1r Atg16l1 Rala Tcf7l2 Auts2 Adamts3 Dhx35 Slc25a20 Pierce1 Mrtfb Gm5544 Prmt7
Cyp11a1 Sufu Brd2 Adcy9 b2b3121.2Clo Trappc9 Celf4 Unk Mybphl Kifbp Trim45 Morc2a Pdzk1 Sh3pxd2a Setd5

Identifier: MP:0004950
Parent terms: is a abnormal brain morphology; is a abnormal cranial blood vasculature morphology
Child terms with annotated genes: brain vascular congestion (3); brain aneurysm (1); cerebral arteriovenous malformation (5); abnormal basilar artery morphology (13); abnormal cerebral artery morphology (33); abnormal dural venous sinus morphology (1); abnormal posterior communicating artery morphology (4); abnormal brain vascular topology (2)
